# autosomal recessive thrombophilia due to protein S deficiency

Organism: Xenopus laevis
Source: Alliance of Genome Resources disease annotations
Evidence codes: IEA electronic annotation

A protein S deficiency characterized by thrombosis and secondary hemorrhage usually beginning in early infancy that has material basis in homozygous or compound heterozygous mutation in the PROS1 gene on chromosome 3q11.1.

Associated genes (2):
- pros1.L (protein S L homeolog): implicated via orthology, IEA based on PROS1 (Hsa)
- pros1.S (protein S S homeolog): implicated via orthology, IEA based on PROS1 (Hsa)

Identifier: DOID:0111905
Synonyms: autosomal recessive thrombophilia due to congenital protein S deficiency; Hereditary Thrombophilia, due to Protein S Deficiency, Autosomal Recessive; severe hereditary thrombophilia due to congenital protein S deficiency; THPH6
Parent terms: is a autosomal recessive disease; is a protein S deficiency
